Organism: Homo sapiens
Source: ChIP-Atlas target genes
Method: ChIP-seq peaks within 1 kb of the transcription start site, averaged over public experiments; at most 1,000 genes are listed

Genes ranked by mean peak score (111):
WDR74 SIRT4 DNAJB4 POLR2J3 PAXBP1 RBBP5 NPAS4 SUPT7L SLC4A1AP NUDCD3 POLDIP3 SSBP1 P4HB RPS26 TTI2 EIF2D MCM7 AP4M1 XKR6 MPND ZNF408 ARHGAP1 C12orf57 ARID4A RBL1
FZD1 NUF2 GNB2 GBA1 SNF8 LSMEM1 TOR1AIP1 ZNF165 NOTCH2NLC PDE4A KDM5C CLTC ZNF391 IFT56 ALG10B PRPSAP1 SCNM1 LYSMD1 PPP5D1P CALM3 CPLX2 COPS4 KLHL20 FAM133B EIF3E
DPY19L4 GSTA4 GTF2H4 FAM156B FAM156A SMG7 SLC35B1 HRH1 MDM4 GABPB2 INTS2 CASC3 SNRPE SAMD9L LAMP1 RAB37 ZNF335 NKAP ZC3H6 NR1H3 NDUFS7 ACP2 ZNF670 CYREN CCDC59
PSMF1 MRPS14 RBM28 POLG2 NAT10 DSTYK SCYL3 FGGY RBSN HAGH FAHD1 COA6 CHD4 TBC1D17 AKT1S1 LOC645177 LINC02909 CCDC124 FASTKD4 SMG8 AGK S100A2 RNF187 SLC35E2A S100A13
CHTOP ZBTB45 YIPF6 DUSP12 SMG5 SNX19 TMEM222 SRRM1 BMS1 UFC1 HAX1

Factor: POU6F1 (POU class 6 homeobox 1)
